Organism: Mus musculus
Source: MSigDB 2026.2.Mm, GO biological process

Members (5):
Tshr, Slc5a5, Rplp0, Tifab, Nppc

Set: GOBP_CELLULAR_RESPONSE_TO_GLYCOPROTEIN
cellular response to glycoprotein
Exact source: GO:1904588
